Seckel syndrome 8
Homo sapiens, Alliance of Genome Resources disease annotations

A Seckel syndrome that has material basis in homozygous mutation in the DNA2 gene on chromosome 10q21.

Identifier: DOID:0070009
Synonyms: SCKL8; Seckel syndrome type 8
Parent terms: is a Seckel syndrome
Evidence codes: IAGP association of genotype and phenotype; IEA electronic annotation

Associated genes (1):
- DNA2 (DNA replication helicase/nuclease 2): implicated via orthology, IEA based on DNA2 (Sce) | implicated, IAGP
